Zeb2 (zinc finger E-box binding homeobox 2)
Mus musculus, TFLink, small- and large-scale evidence

Targets (2):
Ocln, Cdh1
